# positive regulation of platelet-derived growth factor receptor signaling pathway (GO:0010641)

Organism: Mus musculus
Source: miEAA, GO Annotations indirect mature

microRNAs (6):
- mmu-miR-590-3p
- mmu-miR-539-3p
- mmu-miR-223-3p
- mmu-miR-381-3p
- mmu-miR-17-5p
- mmu-miR-149-5p
